Organism: Sus scrofa
Source: Gene Ontology annotations
Aspect: molecular function
Evidence codes: IBA biological aspect of ancestor; IEA electronic annotation

Genes annotated directly (2):
- INPP5F (inositol polyphosphate-5-phosphatase F): enables, IBA
- SYNJ1 (synaptojanin 1): enables, IEA

GO term: phosphatidylinositol-4-phosphate phosphatase activity
Catalysis of the reaction: a 1,2-diacyl-sn-glycero-3-phospho-(1D-myo-inositol 4-phosphate) + H2O = a 1,2-diacyl-sn-glycero-3-phospho-(1D-myo-inositol) + phosphate.
Identifier: GO:0043812
Synonyms: phosphatidylinositol 4-phosphate phosphatase activity
Parent terms: is a phosphatidylinositol phosphate 4-phosphatase activity; is a phosphatidylinositol monophosphate phosphatase activity
